# substance-related disorder

Organism: Saccharomyces cerevisiae S288C
Source: Alliance of Genome Resources disease annotations
Evidence codes: IEA electronic annotation

A disease of mental health involving the abuse or dependence on a substance that is ingested in order to produce a high, alter one's senses, or otherwise affect functioning.

Associated genes (36):
- ABF2 (DNA-binding protein ABF2): marker via orthology, IEA based on Hmgb1 (Rno)
- AIM14 (putative metalloreductase): marker via orthology, IEA based on Cybb (Rno)
- ALD2 (aldehyde dehydrogenase (NAD(+)) ALD2): implicated via orthology, IEA based on ALDH2 (Hsa)
- ALD3 (aldehyde dehydrogenase (NAD(+)) ALD3): implicated via orthology, IEA based on ALDH2 (Hsa)
- ALD4 (aldehyde dehydrogenase (NADP(+)) ALD4): implicated via orthology, IEA based on ALDH2 (Hsa)
- ALD5 (aldehyde dehydrogenase (NAD(P)(+)) ALD5): implicated via orthology, IEA based on ALDH2 (Hsa)
- ALD6 (aldehyde dehydrogenase (NADP(+)) ALD6): implicated via orthology, IEA based on ALDH2 (Hsa)
- AMD2 (putative amidase): implicated via orthology, IEA based on FAAH (Hsa)
- AQY1 (Aqy1p): marker via orthology, IEA based on Aqp4 (Rno)
- CAT2 (carnitine O-acetyltransferase CAT2): marker via orthology, IEA based on Chat (Rno)
- COF1 (cofilin): marker via orthology, IEA based on Cfl1 (Rno)
- COX2 (cytochrome c oxidase subunit 2): marker via orthology, IEA based on Mt-co2 (Rno)
- FRE5 (putative ferric-chelate reductase): marker via orthology, IEA based on Cybb (Rno)
- FRE8 (putative ferric-chelate reductase): marker via orthology, IEA based on Cybb (Rno)
- GPX1 (glutathione peroxidase GPX1): marker via orthology, IEA based on Gpx4 (Rno)
- GPX2 (glutathione peroxidase GPX2): marker via orthology, IEA based on Gpx4 (Rno)
- HST1 (histone deacetylase HST1): marker via orthology, IEA based on Sirt1 (Rno)
- HYR1 (peroxiredoxin HYR1): marker via orthology, IEA based on Gpx4 (Rno)
- IPP1 (inorganic diphosphatase IPP1): implicated via orthology, IEA based on PPA2 (Hsa)
- MRK1 (putative serine/threonine protein kinase MRK1): implicated via orthology, IEA based on Gsk3b (Rno)
- MUP1 (Mup1p): implicated via orthology, IEA based on Slc7a11 (Rno)
- MUP3 (Mup3p): implicated via orthology, IEA based on Slc7a11 (Rno)
- PLB1 (lysophospholipase): marker via orthology, IEA based on Pla2g4a (Rno)
- PLB2 (lysophospholipase): marker via orthology, IEA based on Pla2g4a (Rno)
- PLB3 (lysophospholipase): marker via orthology, IEA based on Pla2g4a (Rno)
- PPA2 (inorganic diphosphatase PPA2): implicated via orthology, IEA based on PPA2 (Hsa)
- PXL1 (Pxl1p): marker via orthology, IEA based on Lhx8 (Rno)
- RIM11 (serine/threonine protein kinase RIM11): implicated via orthology, IEA based on Gsk3b (Rno)
- RPD3 (histone deacetylase RPD3): marker via orthology, IEA based on Hdac1 (Rno)
- SFA1 (bifunctional alcohol dehydrogenase/S-(hydroxymethyl)glutathione dehydrogenase): marker via orthology, IEA based on Adh1c (Rno), Adh4 (Rno)
- SIR2 (NAD-dependent histone deacetylase SIR2): marker via orthology, IEA based on Sirt1 (Rno)
- SPO1 (putative carboxylic ester hydrolase): marker via orthology, IEA based on Pla2g4a (Rno)
- TEP1 (putative phosphatidylinositol-3,4,5-trisphosphate 3-phosphatase): implicated via orthology, IEA based on Pten (Rno)
- UGA1 (4-aminobutyrate transaminase): implicated via orthology, IEA based on Abat (Rno)
- VPS73 (putative sugar transporter): implicated via orthology, IEA based on Slc2a1 (Rno)
- VVS1 (Vvs1p): implicated via orthology, IEA based on Slc2a1 (Rno)

Further genes annotated to more specific terms (126):
AAC1, AAC3, ACB1, ACS1, ACS2, ACT1, AGC1, APM4, ARF3, ARG3, ARP4, ARP7, AVT1, BUD2, BUD5, CCH1, CEF1, CMD1, CMK1, CMK2, CPA2, CTA1, CTT1, CUP9, CWC21,
CYC8, DBP2, ECM38, ERG2, ERG20, ERG9, FMP30, FMS1, FUN26, FUS3, GCY1, GIP2, GIS1, GRE3, GTT2, HMG1, HMG2, HMS1, HOG1, HOS1, HSC82, HSP82, HST2, IZH1, IZH3,
JHD2, KEX2, KIC1, KOG1, KSS1, LTE1, MCM5, MET12, MET13, MHT1, NHP6A, OPI3, PDE2, PEP4, PET9, PHO87, PHO90, PHO91, PHR1, PIG2, PKC1, PKH1, PKH2, PKH3, PMC1,
POL30, RAD10, RAD52, RHO1, RPH1, RPL20A, RPL20B, RPN11, RSC1, RSC2, RSC6, RSC8, RUB1, SAC6, SAM1, SAM2, SAP1, SCH9, SEC1, SEC18, SER2, SHM1, SHM2, SNF12, SNF2,
SOD1, SOD2, SSP120, SST2, STE11, STE6, STH1, SUI2, SWI3, TOF1, TOR1, TOR2, TOS8, TPK1, TPK2, TPK3, TYE7, YJR096W, YJU3, YKE4, YKU80, YPK3, YPR1, YRA1, YTA6,
YVC1

Identifier: DOID:303
Synonyms: organic mental disorders, substance induced; PSAB; substance-related disorders; substance use disorder; substance use disorders
Parent terms: is a disease of mental health; is a Chemically-Induced Disorders
Child terms with annotated genes: withdrawal disorder (12); substance abuse (81); substance-induced psychosis (16); Alcohol-Related Disorders (127); Narcotic-Related Disorders (13); Cocaine-Related Disorders (14); substance dependence (53)
